Gene set: Multiple mitochondrial dysfunctions syndrome type 1 ORPHA:401869
Species: Homo sapiens
Database: Enrichr library Orphanet Augmented 2021
Set type: genes associated with a disease
Resource: http://www.orphadata.org/

Genes (101):
- THOC7 (THO complex subunit 7)
- TBCA (tubulin folding cofactor A)
- NDUFA12 (NADH:ubiquinone oxidoreductase subunit A12)
- NDUFA1 (NADH:ubiquinone oxidoreductase subunit A1)
- ATP5MG (ATP synthase membrane subunit g)
- SARNP (SAP domain containing ribonucleoprotein)
- SF3B6 (splicing factor 3b subunit 6)
- TMEM126A (transmembrane protein 126A)
- FKBP3 (FKBP prolyl isomerase 3)
- SNRNP27 (small nuclear ribonucleoprotein U4/U6.U5 subunit 27)
- NDUFV2 (NADH:ubiquinone oxidoreductase core subunit V2)
- BOLA3 (bolA family member 3)
- SRP14 (signal recognition particle 14)
- UQCRFS1 (ubiquinol-cytochrome c reductase, Rieske iron-sulfur polypeptide 1)
- MRPL13 (mitochondrial ribosomal protein L13)
- GTF3C6 (general transcription factor IIIC subunit 6)
- MRPL47 (mitochondrial ribosomal protein L47)
- ATP5PF (ATP synthase peripheral stalk subunit F6)
- SMIM30 (small integral membrane protein 30)
- COXFA4 (cytochrome c oxidase associated subunit FA4)
- TIMMDC1 (translocase of inner mitochondrial membrane domain containing 1)
- NDUFS4 (NADH:ubiquinone oxidoreductase subunit S4)
- HINT1 (histidine triad nucleotide binding protein 1)
- DPY30 (dpy-30 histone methyltransferase complex regulatory subunit)
- TIMM9 (translocase of inner mitochondrial membrane 9)
- ZCRB1 (zinc finger CCHC-type and RNA binding motif containing 1)
- TOMM5 (translocase of outer mitochondrial membrane 5)
- HPF1 (histone PARylation factor 1)
- MRPL18 (mitochondrial ribosomal protein L18)
- AIMP1 (aminoacyl tRNA synthetase complex interacting multifunctional protein 1)
- MRPS18C (mitochondrial ribosomal protein S18C)
- MMADHC (metabolism of cobalamin associated D)
- POMP (proteasome maturation protein)
- ATP5PO (ATP synthase peripheral stalk subunit OSCP)
- METTL5 (methyltransferase 5, N6-adenosine)
- NDUFAF2 (NADH:ubiquinone oxidoreductase complex assembly factor 2)
- ATP5PB (ATP synthase peripheral stalk-membrane subunit b)
- NDUFA6 (NADH:ubiquinone oxidoreductase subunit A6)
- NDUFB3 (NADH:ubiquinone oxidoreductase subunit B3)
- RPL26L1 (ribosomal protein L26 like 1)
- UCHL3 (ubiquitin C-terminal hydrolase L3)
- NDUFB4 (NADH:ubiquinone oxidoreductase subunit B4)
- SMIM20 (small integral membrane protein 20)
- MRPL1 (mitochondrial ribosomal protein L1)
- NDUFAB1 (NADH:ubiquinone oxidoreductase subunit AB1)
- C1D (C1D nuclear receptor corepressor)
- CHCHD1 (coiled-coil-helix-coiled-coil-helix domain containing 1)
- COX17 (cytochrome c oxidase copper chaperone COX17)
- PSMA1 (proteasome 20S subunit alpha 1)
- CWC15 (CWC15 spliceosome associated protein)
- COMMD6 (COMM domain containing 6)
- NDUFA8 (NADH:ubiquinone oxidoreductase subunit A8)
- TMEM126B (transmembrane protein 126B)
- UQCR10 (ubiquinol-cytochrome c reductase, complex III subunit X)
- ATP5F1C (ATP synthase F1 subunit gamma)
- RTRAF (RNA transcription, translation and transport factor)
- RNF7 (ring finger protein 7)
- UQCRQ (ubiquinol-cytochrome c reductase complex III subunit VII)
- SNRPC (small nuclear ribonucleoprotein polypeptide C)
- POLR2K (RNA polymerase II, I and III subunit K)
- COX7C (cytochrome c oxidase subunit 7C)
- PDCL3 (phosducin like 3)
- NDUFS5 (NADH:ubiquinone oxidoreductase subunit S5)
- COX16 (cytochrome c oxidase assembly factor COX16)
- COX7A2 (cytochrome c oxidase subunit 7A2)
- SNRPG (small nuclear ribonucleoprotein polypeptide G)
- SUMO1 (small ubiquitin like modifier 1)
- GPN3 (GPN-loop GTPase 3)
- TIMM8B (translocase of inner mitochondrial membrane 8 homolog B)
- NDUFAF4 (NADH:ubiquinone oxidoreductase complex assembly factor 4)
- SNRPB2 (small nuclear ribonucleoprotein polypeptide B2)
- GON7 (GON7 subunit of KEOPS complex)
- MRPL15 (mitochondrial ribosomal protein L15)
- NDUFB6 (NADH:ubiquinone oxidoreductase subunit B6)
- PIN4 (peptidylprolyl cis/trans isomerase, NIMA-interacting 4)
- KGD4 (alpha-ketoglutarate dehydrogenase subunit 4)
- GTF2A2 (general transcription factor IIA subunit 2)
- RBIS (ribosomal biogenesis factor)
- SMIM26 (small integral membrane protein 26)
- NFU1 (NFU1 iron-sulfur cluster scaffold)
- TMA7 (translation machinery associated 7 homolog)
- PSMC2 (proteasome 26S subunit, ATPase 2)
- MRPL51 (mitochondrial ribosomal protein L51)
- MRPL40 (mitochondrial ribosomal protein L40)
- MRPL33 (mitochondrial ribosomal protein L33)
- IER3IP1 (immediate early response 3 interacting protein 1)
- PSMB1 (proteasome 20S subunit beta 1)
- LSM3 (LSM3 homolog, U6 small nuclear RNA and mRNA degradation associated)
- ATP5MK (ATP synthase membrane subunit k)
- ATP5MJ (ATP synthase membrane subunit j)
- COA6 (cytochrome c oxidase assembly factor 6)
- TTC1 (tetratricopeptide repeat domain 1)
- NDUFC1 (NADH:ubiquinone oxidoreductase subunit C1)
- TPRKB (TP53RK binding protein)
- LSM1 (LSM1 homolog, mRNA degradation associated)
- PARK7 (Parkinsonism associated deglycase)
- COPS4 (COP9 signalosome subunit 4)
- SUCLG1 (succinate-CoA ligase GDP/ADP-forming subunit alpha)
- COX7A2L (cytochrome c oxidase subunit 7A2 like)
- AK6 (adenylate kinase 6)
- RWDD1 (RWD domain containing 1)
